microRNA set: regulation of relaxation of muscle (GO:1901077)
Species: Mus musculus
Database: miEAA, GO Annotations indirect mature

microRNAs (7):
mmu-miR-24-3p mmu-miR-3074-2-3p mmu-miR-343 mmu-miR-344d-3p mmu-miR-344e-3p mmu-miR-3473c mmu-miR-410-3p
